fatty acid biosynthetic process
Candida parapsilosis CDC317, Gene Ontology annotations

The chemical reactions and pathways resulting in the formation of a fatty acid, any of the aliphatic monocarboxylic acids that can be liberated by hydrolysis from naturally occurring fats and oils. Fatty acids are predominantly straight-chain acids of 4 to 24 carbon atoms, which may be saturated or unsaturated; branched fatty acids and hydroxy fatty acids also occur, and very long chain acids of over 30 carbons are found in waxes.

Identifier: GO:0006633
Synonyms: fatty acid anabolism; fatty acid biosynthesis; fatty acid formation; fatty acid synthesis
Parent terms: is a fatty acid metabolic process; is a lipid biosynthetic process; is a monocarboxylic acid biosynthetic process
Child terms with annotated genes: unsaturated fatty acid biosynthetic process (4); lipoate biosynthetic process (1); long-chain fatty acid biosynthetic process (1)
Aspect: biological process
Evidence codes: IEA electronic annotation; IMP mutant phenotype

Genes annotated directly (1):
- FAS2 (trifunctional fatty acid synthase subunit): acts upstream of or within, IMP PMID:20027295; IEA

Genes annotated directly: acts upstream of or within, IEA (6):
- ACP1 (Acp1p)
- ACC1 (acetyl-CoA carboxylase)
- CEM1 (fatty acid synthase)
- PPT2 (holo-)
- ACP12 (acyl carrier protein)
- FAS1 (tetrafunctional fatty acid synthase subunit)

Further genes annotated to more specific terms (5):
FAD3, OLE1, FAD2, LAB5, OLE2
